microRNA set: SCARA3
Species: Homo sapiens
Database: miEAA, miRTarBase mature

microRNAs (9):
hsa-miR-4786-5p, hsa-miR-4524a-3p, hsa-miR-338-3p, hsa-miR-769-5p, hsa-miR-6741-5p, hsa-miR-5683, hsa-miR-26b-5p, hsa-miR-576-3p, hsa-miR-615-3p
